microRNA set: Docetaxel
Species: Homo sapiens
Database: miEAA, SM2miR mature

microRNAs (8):
hsa-miR-99b-5p hsa-miR-515-5p hsa-miR-518c-3p hsa-miR-371a-3p hsa-miR-514a-3p hsa-miR-100-5p hsa-miR-200b-3p hsa-miR-502-5p
